Gene list: MP_ABNORMAL_OLFACTORY_BULB_GRANULE_CELL_LAYER_MORPHOLOGY
Species: Mus musculus
Database: MSigDB 2026.2.Mm, Mammalian Phenotype Ontology
Description: any structural anomaly of the olfactory bulb layer consisting primarily of multiple small, round neurons that lack axons
Exact source: MP:0009949

Members (7):
- Tshz1 (teashirt zinc finger family member 1)
- Ccdc88a (coiled coil domain containing 88A)
- Rora (RAR-related orphan receptor alpha)
- Reln (reelin)
- Plxnb2 (plexin B2)
- Dab1 (disabled 1)
- Dlx5 (distal-less homeobox 5)
